# Alzheimer's Disease, Familial, 3, with Spastic Paraparesis and Unusual Plaques

Organism: Homo sapiens
Source: Rat Genome Database disease ontology annotations
Evidence codes: IAGP association of genotype and phenotype

Genes annotated directly (1):
- PSEN1 (presenilin 1): IAGP from ClinVar; IAGP from ClinVar PMID:12111359; IAGP from ClinVar PMID:25741868

Identifier: DOID:9006129
Synonyms: Alzheimer disease, familial, 3, with spastic paraparesis and unusual plaques; Alzheimer disease, familial, 3, with unusual plaques; Alzheimer disease, familial, with spastic paraparesis and unusual plaques
Parent terms: is a Alzheimer's Disease, Familial, 3, with Spastic Paraparesis
